Organism: Drosophila melanogaster
Source: Gene Ontology annotations
Aspect: biological process
Evidence codes: IEA electronic annotation

Genes annotated directly: involved in, IEA (12):
AlaRS, AlaRS-m, beta-PheRS, CG10802, Dtd, IleRS, IleRS-m, LeuRS, LeuRS-m, ThrRS, ValRS, ValRS-m

GO term: aminoacyl-tRNA metabolism involved in translational fidelity
Any process which detects an amino-acid acetylated tRNA is charged with the correct amino acid, or removes incorrect amino acids from a charged tRNA. This process can be performed by tRNA synthases, or by subsequent reactions after tRNA aminoacylation.
Identifier: GO:0106074
Parent terms: is a tRNA metabolic process; is a regulation of translational fidelity
